# PMC9746903-jciinsight-7-158378-s210.pdf-2-MAST2 MAST2

Organism: Homo sapiens
Source: Enrichr library Rummagene kinases
Set type: gene sets mined from supplementary tables of open-access papers
Resource: https://rummagene.com/

Genes (30):
BABAM2, AMDHD2, DGKH, SEMA3C, S100A7A, S100A7, RBM20, PTPRE, TTN, PIGG, SLC75A1, GLS, COPS9, LAMC3, EDEM3, RXRA, SPTBN5, NES, CROCC2, APH1B, TPO, ADGRV1, ZC3H3, S100A7P3, NT5C3A,
ABCA4, RAD23B, MYORG, MTMR9, MZB1

Study: PMC9746903
